# childhood acute lymphocytic leukemia

Organism: Xenopus tropicalis
Source: Alliance of Genome Resources disease annotations
Evidence codes: IEA electronic annotation

An acute lymphocytic leukemia occurring during childhood.

Associated genes (2):
- tes (testin LIM domain protein): implicated via orthology, IEA based on TES (Hsa)
- ctcf (CCCTC-binding factor): marker via orthology, IEA based on CTCF (Hsa)

Identifier: DOID:0080144
Synonyms: childhood acute lymphoblastic leukemia; childhood ALL
Parent terms: is a childhood leukemia; is a acute lymphoblastic leukemia
